positive regulation of proteolysis
Rattus norvegicus, Gene Ontology annotations

Any process that activates or increases the frequency, rate or extent of the hydrolysis of a peptide bond or bonds within a protein.

Identifier: GO:0045862
Synonyms: positive regulation of peptidolysis; up regulation of proteolysis; up-regulation of proteolysis; upregulation of proteolysis
Parent terms: is a regulation of proteolysis; is a positive regulation of protein metabolic process
Regulates: positively regulates proteolysis
Child terms with annotated genes: positive regulation of peptidase activity (2); positive regulation of protein processing (32); positive regulation of membrane protein ectodomain proteolysis (15)
Aspect: biological process
Evidence codes: IDA direct assay; IEA electronic annotation; IMP mutant phenotype; ISO sequence orthology; ISS sequence or structural similarity

Genes annotated directly (8):
- Fgfr4 (fibroblast growth factor receptor 4): involved in, ISS; ISO
- Capn3 (calpain 3): involved in, ISS; ISO
- Cd46 (CD46 molecule): involved in, IDA PMID:15215199
- Cfl1 (cofilin 1): involved in, IMP PMID:24093776
- Ep300 (EP300 lysine acetyltransferase): involved in, IMP PMID:16973938
- Hspa8 (heat shock protein family A (Hsp70) member 8): involved in, IDA PMID:9987077
- Ogt (O-linked N-acetylglucosamine (GlcNAc) transferase): involved in, ISS; ISO
- Oga (O-GlcNAcase): involved in, IMP PMID:17573462

Genes annotated directly: involved in, ISO (7):
Asph, Bad, Bak1, Cyfip2, Hdac2, Tbc1d10a, Trim32

Genes annotated directly: involved in, IEA; ISO (6):
- Cln6 (CLN6, transmembrane ER protein)
- Perp (p53 apoptosis effector related to PMP22)
- Stub1 (STIP1 homology and U-box containing protein 1)
- Casp8 (caspase 8)
- Fadd (Fas associated via death domain)
- Ist1 (IST1 factor associated with ESCRT-III)

Further genes annotated to more specific terms (49):
- Adam8 (ADAM metallopeptidase domain 8)
- Adam9 (ADAM metallopeptidase domain 9)
- Adra2a (adrenoceptor alpha 2A)
- Angptl8 (angiopoietin-like 8)
- Anxa2 (annexin A2)
- Apoe (apolipoprotein E)
- App (amyloid beta precursor protein)
- Astl (astacin like metalloendopeptidase)
- Bag2 (BAG cochaperone 2)
- Ccbe1 (collagen and calcium binding EGF domains 1)
- Cntn2 (contactin 2)
- Ctnnd1 (catenin delta 1)
- Eno1 (enolase 1)
- F12 (coagulation factor XII)
- Fuz (fuzzy planar cell polarity protein)
- Grn (granulin precursor)
- Gsk3b (glycogen synthase kinase 3 beta)
- Gsn (gelsolin)
- Hpn (hepsin)
- Hpse (heparanase)
- Ifng (interferon gamma)
- Il1b (interleukin 1 beta)
- Kng2 (kininogen 2)
- Mbl2 (mannose binding lectin 2)
- Meltf (melanotransferrin)
- Mmp14 (matrix metallopeptidase 14)
- Myh9 (myosin, heavy chain 9)
- Nkd2 (NKD inhibitor of WNT signaling pathway 2)
- Nlrc4 (NLR family, CARD domain containing 4)
- Nrdc (nardilysin convertase)
- Pacsin3 (protein kinase C and casein kinase substrate in neurons 3)
- Plgrkt (plasminogen receptor with a C-terminal lysine)
- Rcn3 (reticulocalbin 3)
- Rgma (repulsive guidance molecule BMP co-receptor a)
- Rhbdd1 (rhomboid domain containing 1)
- Ruvbl1 (RuvB-like AAA ATPase 1)
- S100a10 (S100 calcium binding protein A10)
- Sh3d19 (SH3 domain containing 19)
- Snx33 (sorting nexin 33)
- Snx9 (sorting nexin 9)
- Spon1 (spondin 1)
- Src (SRC proto-oncogene, non-receptor tyrosine kinase)
- Sufu (SUFU negative regulator of hedgehog signaling)
- Timm17a (translocase of inner mitochondrial membrane 17A)
- Timm23 (translocase of inner mitochondrial membrane 23)
- Tnf (tumor necrosis factor)
- Tnfrsf1b (TNF receptor superfamily member 1B)
- Tnp1 (transition protein 1)
- Tnp2 (transition protein 2)
